Gene list: tfeb
Species: Homo sapiens
Database: Harmonizome dataset GeneRIF Biological Term Annotations
Description: transcription factor EB.  (NCBI Entrez Gene Database, 7942)
Set type: biological term
Association: gene-biological term associations from literature-supported statements describing functions of genes
Measurement: association by literature curation

Genes (7):
- AR (androgen receptor)
- CTSK (cathepsin K)
- MCOLN1 (mucolipin TRP cation channel 1)
- MTOR (mechanistic target of rapamycin kinase)
- SERPINA1 (serpin family A member 1)
- TFE3 (transcription factor binding to IGHM enhancer 3)
- TFEB (transcription factor EB)
